stria vascularis degeneration
Mus musculus, Mouse Genome Informatics, Mammalian Phenotype annotations of single-gene genotypes

degeneration or loss of the stratified, secretory epithelium which lines the upper part of the cochlear spiral ligament and maintains potassium ion homeostasis in the endolymph

Identifier: MP:0004363
Parent terms: is a cochlear degeneration; is a abnormal stria vascularis morphology

Genes whose perturbation gives this phenotype (16):
- Mpv17 (MpV17 mitochondrial inner membrane protein): Mpv17/Mpv17
- mix: mix/mix<+> PMID:11718241
- Slc26a4 (solute carrier family 26, member 4): Slc26a4<tm1Egr>/Slc26a4<tm1Egr> PMID:14690057; Slc26a4<tm1.1Dontu>/Slc26a4<tm1.1Dontu> PMID:21811566; Slc26a4<tm1.1Dontu>/Slc26a4<tm1.1Dontu> PMID:23755160
- Fzd4 (frizzled class receptor 4): Fzd4<tm1Nat>/Fzd4<tm1Nat> PMID:15035989
- Grxcr1 (glutaredoxin, cysteine rich 1): Grxcr1<pi>/Grxcr1<pi> PMID:13336002
- S1pr2 (sphingosine-1-phosphate receptor 2): S1pr2<stdf>/S1pr2<stdf> PMID:27383011
- Polg (polymerase (DNA directed), gamma): Polg<tm1Prol>/Polg<tm1Prol> PMID:16870370
- Myo7a (myosin VIIA): Myo7a<sh1>/Myo7a<sh1> PMID:14198707
- Wfs1 (wolframin ER transmembrane glycoprotein): Wfs1<tm1.1Bedel>/Wfs1<tm1.1Bedel> PMID:37386014
- Myo6 (myosin VI): Myo6<sv>/Myo6<sv> PMID:5980120
- Pou4f3 (POU domain, class 4, transcription factor 3): Pou4f3<tm1Rsd>/Pou4f3<tm1Rsd> PMID:10452377
- pvt: pvt/pvt
- Scarb2 (scavenger receptor class B, member 2): Scarb2<tm1Psa>/Scarb2<tm1Psa> PMID:12620969
- Cdh23 (cadherin related 23 (otocadherin)): Cdh23<v-7J>/Cdh23<v-7J>
- Lama2 (laminin, alpha 2): Lama2<dy>/Lama2<dy> PMID:12126936
- Ndp (Norrie disease (pseudoglioma) (human)): Ndp<tm1Wbrg>/Y PMID:12040033
